serine C-palmitoyltransferase activity
Saccharomyces cerevisiae S288C, Gene Ontology annotations

Catalysis of the reaction: L-serine + H+ + palmitoyl-CoA = 3-dehydrosphinganine + CO2 + CoA.

Identifier: GO:0004758
Parent terms: is a C-palmitoyltransferase activity
Aspect: molecular function
Evidence codes: IBA biological aspect of ancestor; IEA electronic annotation; IMP mutant phenotype; NAS non-traceable author statement; RCA reviewed computational analysis

Genes annotated directly (2):
- LCB2 (serine C-palmitoyltransferase LCB2): enables, IMP PMID:1556076; IMP (occurs in serine palmitoyltransferase complex) PMID:8058731; IEA; IBA; 1 more
- LCB1 (serine C-palmitoyltransferase LCB1): enables, IMP PMID:1556076; IMP (occurs in serine palmitoyltransferase complex) PMID:8058731; IEA; IBA; 1 more

Complexes and other annotated entities (1):
- SPOTS complex: enables, NAS PMID:20182505
